Structure: Caap
Species: Caenorhabditis elegans
Database: Alliance of Genome Resources curated wild-type expression
Description: embryonic cell
Identifier: WBbt:0005921
Parent terms: is a embryonic cell

Genes expressed here (3):
- hlh-2 (Helix-loop-helix protein hlh-2): (Nematoda Life Stage, immunohistochemistry) PMID:9187144
- pal-1 (Homeobox protein pal-1): (Nematoda Life Stage, immunohistochemistry) PMID:11133155
- vab-7 (Homeobox protein vab-7): (Nematoda Life Stage, in situ reporter) PMID:8654927; (Nematoda Life Stage, RNA in situ) PMID:8654927
